Gene set: heart right ventricle outflow tract stenosis
Species: Mus musculus (genes given as human orthologs)
Database: Harmonizome dataset MPO Gene-Phenotype Associations
Link: http://www.informatics.jax.org/searches/Phat.cgi?id=MP:0010449
Set type: phenotype
Association: gene-phenotype associations from phenotyping studies of knockout mice
Measurement: association by various assays depending on phenotype

Genes (16):
ACKR3, TRIP11, PHC1, NTRK3, GATA4, MYH10, FGFRL1, MEGF8, HHEX, TFAP2A, NTF3, HEY2, HBEGF, ZFPM2, GJA1, ADAM19
